Term: ICD10:I87
Species: Homo sapiens
Database: DISEASES (Jensen lab), knowledge channel; confidence from 1 to 5

Genes annotated directly (1):
- TEK (TEK receptor tyrosine kinase): confidence 5, MedlinePlus
